prepulse inhibition
Homo sapiens, Harmonizome dataset GO Biological Process Annotations 2015

The process in which a startle magnitude is reduced when the startling stimulus is preceded by a low-intensity prepulse. (Gene Ontology, GO_0060134)

Link: http://amigo.geneontology.org/amigo/term/GO:0060134
Set type: biological process

Genes (12):
NRXN1, DVL1, GRIN3A, SLC6A3, CTNNA2, DRD3, GRIN1, PTEN, DRD1, DRD2, FABP7, GRID2
